Organism: Homo sapiens
Source: Harmonizome dataset JASPAR Predicted Human Transcription Factor Targets 2025
Set type: transcription factor
Association: target gene-transcription factor associations predicted using known transcription factor binding site motifs
Measurement: association by computational motif search

Genes (2500):
ZNF430, H4C15, H3C7, MTO1, CGAS, OPN1MW3, TTC1, CP, PPP1R15A, TLCD3B, GALNTL5, CD160, TRIM15, DUS2, MS4A12, RB1CC1, MRPL37, IFNA21, TCTN2, IFNA7, DRC2, MBNL2, OR11H4, PTP4A1, MED21,
ZIM3, ADH7, DSPP, HTR1F, SCN3A, RPGRIP1, TLR1, OR8U1, TMEM98, TSHB, PCDHGA5, BAAT, IFNA16, TCEAL6, CLEC4G, MLST8, ANXA10, OR4P4, CSN1S1, ASDURF, TMLHE, TOX4, ZNF577, PCDHA8, MMP12,
MIER3, RGS21, CD5, TMEM225B, ACVR1B, BCHE, IFI16, ARL4D, CDC73, PDHA2, KIAA0408, SSR3, BUB1B-PAK6, SLC26A7, PAX5, SPATA17, SLC25A46, CXCR1, ZNF561, COQ10A, SDHAF1, ST3GAL4, BPNT1, KANSL1, MCTS1,
ECSIT, IGFL4, ANKRD55, HLA-DQB2, MAGED1, PKD1L2, TM6SF1, UFL1, TAS2R8, CR2, SLC39A10, ZNF705A, USP14, PLN, DGKB, PCDHA10, CD163L1, GSTO1, PHYHD1, IFNA4, TLR6, FRRS1, FGF12, DNTT, KLK14,
CLEC1B, YIPF4, ATXN1L, NCKAP5, ANTXR2, TRIM64, ZBTB10, OR1R1, OR4A15, SELE, EYS, VTA1, RIPOR2, CDH19, MYLK4, CLRN1, ABCA10, OR5M1, GPR65, H2BC4, DHRS9, TOR1AIP1, CARHSP1, FAM25G, DRICH1,
CLDN23, ZNF136, VN1R1, PCDHA5, OR5B3, IFNA10, KLRK1, PRDM7, NOX3, ASB17, UGT2B10, C1S, CASD1, TJAP1, SH3BP5, SPATS2L, ULBP2, TLR7, RGS18, PMEL, AGR2, SLAMF7, LRRC31, OR5V1, EXO5,
ARMH3, SERPINI2, AGR3, OR2L5, GJA9, LRRC30, EXTL3, CALM1, GOLGA1, MAGOHB, OR4K14, CEP15, FAM246B, SLC9A9, POLR1B, IFNA17, OR10G8, ZCCHC13, PABPC3, CRB1, FANCG, OR6C68, NPIPB9, DEFB109B, ATP5PB,
CENPS-CORT, VAPB, MSTN, OR4B1, POU5F1B, KRTAP2-3, F9, MPG, CXXC4, OR8J1, FBN2, WFDC11, FETUB, OR2L13, OPN3, OR10A7, OR5D14, NFKB2, EIF3C, RSBN1L, UGT2B7, UGT2B28, KCTD3, TMPRSS11D, MRAS,
ICOS, HEPACAM2, NDRG1, ERICH2, MED23, ATP13A5, SPATA21, SERPINE3, GUCY2F, NMUR2, TRIM59, TRIM43B, ACE2, ZDHHC4, CSNK2A2IP, S100PBP, TAAR6, MMAA, PFDN4, FAM114A1, OR10J1, SLC9A1, EFCAB13, GARIN6, GLMN,
IL17F, LONP2, FYCO1, KLRC4, FAM114A2, MFAP3, EPCAM, ABI3BP, TNK1, ABCA9, FUNDC2, NMBR, RNF114, AASDHPPT, INTS6L, OR5AK2, IRF2-DT, SIL1, PGLYRP2, KLRC4-KLRK1, TAS2R40, SLC6A4, PCSK2, OR2M2, MYRFL,
ABCB11, ZBTB38, METAP2, NCMAP, ZNF24, SERPINB10, CDY1, OR8K5, CTSV, GUCA1ANB-GUCA1A, PTHLH, OR14A16, IFNA5, VN1R5, OR6C6, EVI5, KLRF1, EIPR1, INSIG2, WWTR1, FAM156A, NFKBIZ, DEFB131B, PDE8B, TANK,
LUM, BABAM1, CD3E, OR6A2, CD69, CYP7A1, SCN2A, CRYBG1, LMO3, OR2L2, WTAP, IFNA14, RBAK-RBAKDN, TAS2R19, H3-3A, COL5A2, PWWP3A, ARL13A, NDUFA5, CLASRP, TRIM69, IRF1, POSTN, FKBP7, OVCH2,
ROS1, OR13A1, HEXB, SLC16A9, PPP4R4, TTC21B, DUT, RGS1, ACSL5, CPNE1, SPRY3, ZNF397, PCDHA2, BTN3A3, FOLR3, EPHB1, ASAH2, KRTAP5-7, MAGEA8, VRK1, RADX, B4GALT3, GLYATL3, GBA3, LINC02762,
NPVF, KLHL41, TIMM9, KIAA0586, LRRTM4, TET2, ZNF518A, SUCO, SH3BGRL2, AGFG1, FDCSP, MAGED2, OR1L8, SPX, PLIN1, EIF2S3B, SPDYA, SLC71A1, BPIFB4, ENPP3, ST6GALNAC3, XAGE2, TMEM258, FEN1, SLC38A3,
RAPGEF4, DMRTA1, KLRC2, ARMCX5-GPRASP2, DLC1, OR2L3, ZNF546, CARD6, OR5M3, HEATR1, PIWIL3, SH3RF2, EXOC1, MGAT4C, GSTA2, HOXC12, GNAT3, DEFA4, ITGBL1, TRIP4, PCLAF, EBAG9, MRPS30, CT83, CBL,
CFAP47, CTRC, TINAG, MBTPS2, CENPVL1, SLCO1C1, OR51L1, LRP12, MYH8, SLC16A4, CUBN, DNM1L, ASB4, ATAT1, PNISR, GPR42, OR5D3, NOX4, IFNA6, SPNS1, KRTAP11-1, HTR3E, KAT14, KRTAP9-1, OR6C3,
SMIM31, GDI2, INPP4A, CLDN10, ZNF500, OR5H2, SNX31, PPP1R42, CD2, OR5A2, KRTAP9-6, SLC35G6, FEM1C, SLCO1B3-SLCO1B7, H2AC11, TMEM52B, EPC1, TTC23L, MROH9, SYTL5, EEF1B2, NDUFS1, GSDMB, SPINT1, TBP,
NAE1, SLITRK6, SPRR2E, SOSTDC1, TDRD3, CRYBA1, STARD5, STEAP2, NUP107, OR6C75, GLYAT, TATDN3, TMPRSS11B, SLC1A4, DNAAF4, CCR5AS, KLHL6, OR4F29, OR4F21, OR4F16, DNPEP, GNAO1, SF3B2, CNNM1, SLC6A16,
CTAGE8, GAPDHS, TMIGD3, HLA-DQA2, HRNR, COMMD3-BMI1, CDY2A, MAPRE2, OR11H7, CYLC1, RNASE3, TECRL, TCEAL4, NOX1, PTGER2, MAT2B, DTX2, CFAP68, FMC1-LUC7L2, OR14C36, SPESP1, DEFB131A, PABIR3, PTRH2, KRTAP20-4,
OR2AK2, MMP7, GPATCH2, PCNX4, RHOJ, CACNB3, ZNF713, KNL1, TMPRSS11A, SEMG2, KRTAP13-1, JPT1, CRYAB, PMPCB, LYZ, RBMXL2, SOS1, OR2T5, FASLG, SDR42E2, TAF7L, SUPT20HL2, SEPTIN8, AMHR2, PSMA7,
PPIAL4E, PNLIPRP3, OR5K3, FAM240A, NPNT, OR5AR1, PAPOLG, KDM5D, OR52N4, SPINK1, PTPRF, OOSP2, P2RY14, NSRP1, MS4A10, SELENOP, EBLN1, LDLR, OR8H2, NCBP1, TSTD2, TAS2R20, OR4C11, OR1S1, FXR1,
ZNF333, SMIM19, TM2D3, STATH, OR2T33, OMG, NSF, MSANTD5, ASB11, KLHL9, FAM204A, GJA1, MEF2C, FDXACB1, SLCO1B3, CLPSL2, RBSN, SRRM5, PCDHGB1, ADRM1, TNFSF18, SLF1, NMI, F13B, OR2B2,
ATP5MC2, YY2, OR56B1, ATP6V1G3, OOSP1, GPR34, LRRC63, LMO7, SERPINA3, TMIGD1, PCDHGB5, FAM13B, NFILZ, LOXL2, ITM2C, MESP2, CLCA4, SUGCT, SYNPO2L, KRTAP19-6, LRRN3, EID1, FCRL1, ERAP2, ZFHX3,
ATAD2, BMPER, ARHGEF10, GALP, RASL12, MBL2, SULT1C4, PNKD, KLF17, ANKRD12, GALNT5, CTNNB1, CDK1, KRTAP19-4, CXCL5, GULP1, ZSWIM4, CDKAL1, UFC1, AMY2B, DECR1, GPRC6A, NCAPG, ARHGEF26, TMEM207,
PYDC5, NUDT13, KRT1, OR4N4, OR4N4C, MAGEA9, PHC1, IDO2, SLC61A1, TPO, NHLH2, NIPSNAP3A, OR2M3, ZNF217, TSPAN7, P2RY10, FAM229B, OR5B12, MTF2, SWT1, CDKN1B, CAVIN4, RPL27, CCT2, ABCA6,
PLRG1, PEX5, ZNG1E, RNF43, KCNRG, OR4K13, LRRK2, OGFOD2, CATSPERB, FAM174B, KLHL4, OR2A7, CYP4A22, OR8H3, CXCL8, PFKM, MYL1, FCRL5, HNF1A, LSAMP, ZNF233, LEMD3, FAM186A, STYK1, DPPA2,
SMUG1, PSMA6, BZW1, DRC8, TERB2, PRRT1, KCTD18, SCYGR8, ZNF532, AGO3, OR5T2, OR2G6, ENTHD1, PSKH2, IL26, SPDYE3, CARD8, AGTR2, TMEM41B, MYADM, ADAM21, PRDX5, COX16, SYNJ2BP, SYNJ2BP-COX16,
SRARP, ANKRD44, SMARCA2, SEL1L, TCEANC, PLEKHG7, CFAP300, NUSAP1, GRXCR2, FGB, UGT2A1, JAM3, STEAP1, TMEM236, KRTAP9-8, DDX5, TENT2, CRISP3, OR5AC2, MMP27, S100A9, CASQ2, SCN9A, MRLN, ZBTB1,
RAD52, IFNA1, NXPE4, ZDHHC2, RSRC1, CFLAR, IGSF23, CDC14A, CNGB3, VPS25, CD83, ZPBP, OR5T3, GFRAL, PGBD1, VSNL1, KLF7, FIG4, MRPL30, TSPAN6, MCMDC2, VEPH1, GIMAP6, OR5H6, PCDHGB7,
ASF1A, DTHD1, MAP1B, SLC17A4, THYN1, CPAMD8, ZNF614, OR5K2, COPG1, MNS1, CTSC, MCF2, ADAMTSL4, FAM170B, STRIT1, OR56A5, DDR1, ANGPTL1, TMEM260, FCRLB, DTNA, RGL4, KRT28, PCDHA6, NUTM2G,
PTPMT1, SCN8A, TSC22D2, ZNF451, RAB9B, MRPL47, NDUFB5, CRADD, TYRP1, ZNF3, KRTAP9-2, PABPC1L2B, GALNT3, AQR, PCDHB7, NPIPB7, CDCA4, LY6S-AS1, TPD52L1, LPAR4, NPEPPS, HECTD2, TIFA, SGCG, TAX1BP1,
TPD52L3, ANKRD37, FCRL4, RANBP3L, MBD3L5, CDK8, OR51M1, ZMYND11, DBF4, CHAC2, CC2D2B, PCDHA13, TNFSF15, HTN1, HLA-B, GAPT, CRYGS, TBC1D8B, OR6C70, DEFB126, PRIMPOL, PEX11G, ECM1, RYR1, OR8J3,
EHF, ACKR4, SULT1E1, LRRC4C, TLCD5, USP30, OR4A47, OPRM1, CROCC, MGST1, PLA2G4C, ZNF554, CD200R1, TNPO1, NCK2, GPR149, OR4L1, KCNJ2, REXO2, ARF1, SLC13A1, FOS, CTNNBL1, ADH1A, DEFB108B,
CASR, PRSS58, REPIN1, PKHD1, PARP9, TRIQK, EIF4A2, IRAG2, TMPRSS11F, LYPD5, ZNF283, CLEC2A, FMO4, ECT2L, ZNG1B, FNDC3B, ZNF883, ALKBH8, CDH18, GJE1, CMC4, SLC44A5, CRCT1, EED, C1QBP,
CCDC179, TRIM51, CFH, MAGIX, PDE4D, TMED6, ITLN1, RNASE2, VPS72, FKBPL, MORC1, OR5L1, CTAGE15, ODAM, EQTN, KIAA0232, SLC19A1, OR6C74, SMIM10L2B, DSCAM, PBLD, KRTAP20-2, OR2T7, CBLN2, ATP7A,
PGK1, PPIAL4A, PPIAL4C, IL17RD, RNF128, CTR9, ZNF483, SPINK13, MICAL1, ZNG1F, OR8G1, IFNA13, EXOSC9, SPANXA2, VNN1, PRPS1L1, HLA-DOA, ZNF488, BRDT, KCNJ1, CCDC82, JRKL, ZNF791, MDFIC2, DEFB125,
TRPC1, CCDC186, HYAL4, GMEB1, OR7E24, CRISP1, RRAGB, VDAC2, DNASE1L3, UTRN, MRNIP, PCDHGB2, ZSWIM8, DEFB113, NDNF, GTPBP2, OR8J2, BSPRY, PDE6G, CAPNS1, HDAC8, MED17, LXN, IFIT1B, WDR41,
ERC1, DYNC2LI1, SEC11C, PRRX2, PIAS4, LGALS1, TRIM36, IFNL1, A2M, BRS3, IDS, TRAF1, EP300, SEMA3C, FAABTP, RPS3, TRUB1, C1QTNF7, TBC1D3I, OR13F1, KIR3DL1, PPP1R3A, AKR1C1, PDHX, OR51E2,
OR51C1, ADD3, WDR74, SOCS2, OR5I1, NEUROD6, CSE1L, EFNA5, TRAPPC3L, LIPM, SPATA31C1, UBE2U, KIFC1, SLC38A1, ZNF43, MAGEB3, CHGA, GLOD5, SMIM9, TSPAN19, LRRIQ1, USP20, SLC25A26, IRAK1BP1, SULF1,
DYTN, RDM1, CSTA, CPA6, IFI44, FAM177B, OR2T8, KBTBD12, GGPS1, PAK4, GPR63, FGG, SLC7A9, NPIPB3, NPIPB4, MPZ, OR2M4, OR4C13, BROX, RAG2, COMMD3, PSMD14, TRIM43, INSL5, ZSCAN16,
KIR2DS4, ABHD5, SELPLG, PLPPR3, LTV1, RNGTT, NLRP1, CCR2, OIT3, PCDHA4, KIR2DS2, GJB3, REG4, SYNPO2, TBC1D22A, RNASE7, SAP30, C4BPA, SYT1, FKBP1B, WDCP, RFTN2, PSEN2, KPNA2, STMN2,
ZNF260, NAGK, SCGB1D1, CUL4B, CEP44, GK5, CYLC2, LMNTD1, GBP7, PCDHGA2, ALS2, SPDL1, THBS2, KIR3DL2, DCAF11, ARHGAP5, OR5AL1, DGCR6L, SPATA12, MUL1, PRL, SH3BGRL, PPP1R12B, DDHD2, SLC40A1,
HINT3, DLGAP5, CRISPLD1, IGSF1, TMEM232, ITGB5, KRTAP5-11, SERTM2, LANCL2, OXSM, CAPZA3, PLCZ1, COLEC11, MASTL, ANGPTL3, BCL9, OR8U3, PRKACB, MKRN3, PDE6H, P2RY12, PYDC2, FAM228A, CCL18, GRAP2,
CNTLN, MTRFR, BCKDK, EXOSC3, OR14L1, CATSPERT, NEGR1, ADH1B, PPP1R2B, PGAP6, SOX4, PRPF3, IRGM, HSFX3, NXPE1, EPG5, STOML3, INMT, PRKAR2B, NT5C1B-RDH14, KIF14, CLDN18, OR10G7, EHBP1, AP1AR,
H3-5, MC3R, IL3RA, INTS2, DEF8, IMPG1, YJU2, KIF5A, ARID5B, KCNJ8, OR5D18, SMIM8, WASH8P, CCDC190, CCDC70, PHF8, ABCA8, HVCN1, PITRM1, GPR45, KIT, REEP3, CLVS1, TCEANC2, GEMIN2,
LEKR1, IFNG, CHTOP, PPP3CA, AARS2, TAFA2, SLC11A1, GPHB5, SAMD3, TMEM200A, ACMSD, KCNN4, POLR3F, TYRO3, CYP4Z1, ICE1, KRTAP2-2, FAM3B, POLR3E, MSR1, CPA2, GATB, ZFX, TRIM44, ADAM28,
ZSCAN5A, ZNF674, SP140, TVP23C-CDRT4, PCDHGA10, ADARB1, OR8H1, FOXP1, PACRG, NPIPB6, AGXT, RHBDD1, TOR3A, OR5W2, SGK3, TRIM23, PATL2, B2M, UTP4, ST18, ARHGAP11A, IZUMO1, CEP63, ERGIC2, ZFY,
TUBGCP5, FLAD1, VCX3B, KRTAP20-3, THEMIS, OR2D3, NECTIN3, CABCOCO1, SNAPC3, CALCRL, STX7, FBXL4, ZNF114, WWOX, SPRR1B, PCDHGA3, TTC36, UGT3A1, BASP1, EHHADH, MYPN, ZDHHC22, OR5L2, PTPRU, JARID2,
OR4D11, RPP30, ZNF613, KDM2B, ACAD8, CASP8, AGAP9, AKR1C4, WAS, DUSP11, ASB14, TOM1L1, BCL2L2-PABPN1, E2F4, COL13A1, SPATA16, KIFBP, PLIN2, MMP26, OR4C6, LARP7, STK24, SMARCAD1, SNCAIP, PRKG2,
STX19, USP45, CWC27, FAM47C, DCLRE1B, SRD5A3, ENAM, ZFHX4, WDR75, OR4E2, BTN1A1, FCGR1A, FBXL22, SPDYE18, FASTKD3, STEEP1, MACIR, CRIPTO3, ARL14EP, SLITRK5, SCLT1, KRTAP19-1, EXT1, DUSP12, STPG2,
SMR3B, CSRP3, NTS, FABP9, BDH1, IL21, MBD4, RDH16, SLC17A8, TMPRSS15, ADAM22, SEPSECS, DIRAS3, CRLS1, MYT1L, KRTAP9-3, SETD9, PLAC8, GLRX5, OR6P1, HIGD1B, IKZF3, SPMIP2, TOP2A, CALCR,
HSFY2, RNF215, CLEC4E, ZGRF1, DDX53, SGPP2, EPCIP, BLOC1S4, PDE6C, TGDS, GNRH2, PIK3C2G, PCDH20, CCDC159, OTOGL, APEX1, PPP1R9A, BRIP1, YPEL1, CEP55, MARCKS, DNAJB11, DNAAF1, DNAJC16, CASP9,
TRPS1, SPRR2D, OR12D1, FBXO47, HMHB1, CPE, STAP1, HMGCR, OR2W1, GNPDA1, STK31, B3GALT2, OR10AG1, TXLNB, EIF4EBP3, CREBRF, PHF20L1, CSTPP1, SLC71A2, PARD3, METTL22, CCPG1, PIERCE2, IFT88, PRKD1,
DEFB114, MMP13, WFDC13, TMEM94, PRNP, ALPK1, CMSS1, RXFP1, MIS18BP1, DORIP1, FSHB, TFAP2D, KLRD1, NPIPB8, CAPZA2, OVOL2, CPA4, KRTAP3-2, BTNL8, TXK, PAN3, HLA-DRB5, UQCRHL, PSMB2, IER3,
RAB40A, GSTCD, PLPPR5, NLGN4X, HSF2, FZD9, SLCO1B1, DEGS1, PHOX2B, MAP3K13, RAB2B, KCND2, ZNF484, AOAH, ALG13, ABLIM3, LACC1, FAM47E-STBD1, UBN1, ZAR1, TMC3, NLE1, DRD3, CD55, KRTAP19-3,
ABCG1, GMNC, FIP1L1, ZNF573, SPINT4, PHAX, ABCB1, IMMP2L, S100A13, FHIP2B, MNDA, BCAS1, HOXB8, COPS2, DEFB134, PARPBP, PCDHA9, NUP37, RBM46, SERPINB5, TLR10, SCG2, FGA, SPON1, KBTBD2,
ACSM3, GPD1L, PALM, KRTAP10-11, C1QTNF9B, A1CF, HMGCS2, FIS1, HEATR6, THSD1, MCTS2, PCDHGB6, HLA-DRB1, GCNT2, MMP2, ANGPTL7, SEMA3A, KRTAP5-10, CACNA1D, PDS5B, MAN2A2, POLG2, PRDM9, COPS5, RNF150,
SERPINA9, ATAD1, LIPH, CILK1, GPRC5A, GNB5, TCF7L2, TNRC6B, PDE12, SPANXN3, CNTN5, PABPC5, ABHD12B, TRIM51G, BSPH1, VSTM1, GUCY2D, BIRC5, IL22RA2, ARHGAP8, ZNF251, USH2A, TRIM22, ASCL3, LCOR,
HADH, OR5B17, SLC9B2, KLHL20, HINFP, LILRB1, DUSP14, UBE2B, CDKL3, PAGE2, JCAD, KCNMB3, BICC1, HTN3, NARS2, CD84, FKBP1C, GUCY2C, ACTBL2, CLEC18C, HCAR3, CLCN3, GPR82, SLC1A3, UBAP1L,
TFEC, DIPK1B, ORAI1, MRPL10, LRRC46, ZC2HC1B, CHMP7, RIMBP2, TRIM26, RBM12B, TMEM165, RTP5, KRTAP4-6, ENTPD1, PPRC1, CASP5, RFC5, XPOT, TMPO, MLANA, ZW10, HAPLN1, ADAM18, OR7G1, RORA,
PCDHA11, COL28A1, P2RY13, TAF13, PLA2G4A, KCTD15, ACY1, ZDHHC21, LAIR2, CDC5L, OR3A1, DCUN1D1, OR4K17, OR6C2, C1QTNF1, PAGE2B, NT5E, GPHN, EPHX4, FMO3, ING3, CKMT1A, CKMT1B, ACOX3, COBLL1,
SSU72L3, KRTAP9-7, RAI14, LIX1, ZNF407, RXFP2, AK9, CPNE2, SUFU, OR2M7, FADS2, TNFSF13B, RAB27B, MYC, SPANXB1, CEP295NL, SEMA6A, LAMB4, NCAM1, RMND5B, MCUB, PRSS2, ZFP42, LUZP2, NBPF12,
DTX1, RUBCN, PSMB6, DEFB107B, SPATA31D1, KRTAP9-4, RAB12, OR2T6, NDUFAB1, PRKDC, MCM4, ZNF391, DEFB132, MUC15, SATL1, ARHGAP29, ZNF711, APOBEC1, FPGT-TNNI3K, SCGN, P2RY2, IQCJ, UNC13B, ZNF502, FAM240B,
OPRPN, OR52P1, SPEF1, HYLS1, PIK3CA, CPB2, SEC23A, BCL6, ST6GALNAC5, IL13RA1, DEFB116, SLC18A1, GPR15, SULT1C3, MAP3K4, BMP2, ATOH1, OR5K4, TIPARP, ERBB2, MYH15, GRINA, PPDPFL, GTF3C6, MPV17L,
RECK, CA13, IZUMO2, LRFN3, PP2D1, SNRNP35, GIPC3, TRIM64C, YIF1B, UST, MYOM1, OR5D16, ALOX15B, ZNF208, GPR6, GABRR3, CCL23, ARHGAP15, GAN, TMEM182, PDPK1, DDIAS, SLC67A2, ASTE1, SNURF,
SSTR1, MEN1, HJV, TAF1D, SLC22A10, UBE2E3, RBL1, CRTAP, SLC10A4, FGFBP2, SLC8A1, UBE2Z, SKA1, IFNB1, RPS21, LY6G6F, NLRP2B, PBOV1, STIM2, LELP1, ACTL8, MUC19, PCDHB4, PTPRC, ARTN,
OR52N1, ARHGEF6, FCGR2A, STPG4, CHD9NB, MLF1, VN1R2, OR1E2, PCDHGA12, OR4F15, SLC6A2, IL12RB2, GSN, CENPF, MAP1LC3C, ATF7IP2, KRTAP7-1, INSYN2B, CDRT4, ATP6V1G1, SUMO4, TYW5, TRMT9B, CEACAM18, ANKH,
RPS6KA6, ZNF350, CA1, FSIP2, DEPTOR, SNX12, OR2F2, ESS2, BCL2A1, NR2F1, SMAD4, SRGAP1, DOP1A, ARL6IP5, RPS15A, OR5H15, TOGARAM2, HOXD11, RNF207, KCNJ13, LYRM1, OMD, MAGEB16, NMRAL1, FBXO38,
MED20, LANCL3, ANKRD22, CD200, AMBP, SERPINA2, NEIL2, FBXO40, CD300LD, KRT222, VIPR1, SBDS, TCN1, OR10G4, BANF2, COL4A6, TAB2, DMTF1, DYNC1I2, XCL1, DGKH, OR5K1, TAFA3, ITGAV, CNDP2,
PSMD1, NUDT19, TAFA1, HPGDS, WASF3, LIN37, CWF19L2, REXO5, NGLY1, EDA, LARP1B, MTMR2, GLT8D2, LMAN1L, NR5A2, SLC35C1, SPATA31A1, DEFB112, SPTLC1, KRT40, GYPE, FOXR1, SPATA31A5, IYD, CRLF2,
HCFC2, ZBTB33, ETV1, CFI, LOC105378220, HTATSF1, ZNF610, TCP11X2, STAC, CCR5, KRTAP13-4, OR4C16, LRRTM3, F8, KLF5, CYP2E1, ADAMDEC1, RPL37, ZNF420, FSTL5, GOLGA8B, CCAR1, ZBED6, ZC3H11A, CRCP,
PARP11, MAT1A, PLEKHG1, PFN4, OR14I1, CMKLR1, ENTREP1, AIFM2, VCAM1, MSANTD3-TMEFF1, PLEKHA5, TCEAL1, GALNT15, CCL13, TGFBRAP1, CDC42SE2, RAB6D, RPL38, SPAG4, CCNT2, TARS3, HSD17B13, RNF148, SENP5, IAPP,
WBP2NL, JPH2, PNRC1, DOHH, ALDH1A1, BMP5, FBXO8, TNKS2, SLC25A40, PSMB1, FAM168B, SPATA7, CXCL10, FKBP3, MINDY4B, CTSS, CYP3A43, OR52B2, LRRC2, FRMD4A, CCDC200, BCL2L15, SSB, USP47, CALHM5,
SPANXN2, MYCT1, MAGEC3, MINDY1, PRUNE1, ZNF66, SPACA3, UHMK1, MBNL1, NOP53, OR2D2, DNAH8, H2AC20, GPR150, GPR19, AGBL3, EIF3F, LPL, MICU1, ITIH2, OR4S2, NME2, TPST2, CAPNS2, SPATA31D4,
SPATA31D3, MED12L, DPY19L3, CHD6, TAAR2, CORO7-PAM16, TXNDC12, KIF27, TBC1D7, CCDC125, ATXN7L1, G6PC2, GID8, SPATA31C2, BCL11B, FAM162A, SDE2, IFTAP, OR9A2, SRPRB, POPDC2, AKR1B10, TM4SF20, SHOC1, LRRC19,
PCDHGA4, PSMA5, CYP2C19, RRAD, KASH5, NUS1, VAMP7, CEACAM21, HOXB4, UTS2, PDIK1L, CSF2RA, CLEC6A, ACRV1, LSR, XAGE5, GOSR2, TRPA1, FERRY3, GCNT1, TTK, MAP3K19, SCPEP1, OR9G9, CDRT15L2,
OR11G2, XCL2, KIDINS220, PPIH, RABGAP1, PACS2, EIF4B, CFAP73, OR9H1, CWC25, P2RX3, ASB18, ZNF93, SLC5A4, GMPS, FASTKD4, TES, TAS2R30, C5AR2, AWAT2, IL33R, IL18R1, SNX6, GP5, PFKFB2,
WSB2, MAGEB18, MTRF1L, ZRANB2, POU2AF2, TYW1B, PCDHA3, SLC35A3, ARGFX, GABRG2, ZNF354C, KIR2DL3, ABRAXAS1, COQ10B, PIP4P2, SCGB1C2, SCN1A, AQP9, KRTAP21-2, VAMP4, RPS26, TTI2, RNLS, PDZD9, ZNF90,
ZNF705B, COL3A1, PRAMEF26, ZNF560, SNRPB, TRIM37, AFF1, SLC17A3, LSM8, LRRFIP2, AGBL1, DEFB105B, ZNF800, PCDHA7, RRH, FUZ, NPBWR1, KCNK2, STAU2, CEACAM6, IQCN, MAPK8, TFF2, MYCBP, SPATA31A3,
CCIN, BANP, SLFN12, CUL1, BHMT, TBC1D19, SPIRE2, CD53, CSAG2, ABI2, HPSE2, CLNK, THSD4, PLAAT1, DNAJC12, GIMD1, FAM153A, ELOVL3, HAO1, DEUP1, COPS3, BPIFA1, POLK, ZBED8, PHYH,
EFCAB9, IBA57, GPT2, RAB11A, OR2Y1, ZNF687, SARM1, PLPP6, VEGFD, CELF2, FBXO27, HADHB, GLB1L3, UNC119B, DDX3X, TCHHL1, SREK1IP1, BABAM2, FBXW10, OSGEP, ARRDC2, GC, CENPN, H4C7, EXOSC2,
WEE1, OR2A14, MAML3, TKFC, DAPK1, PBX1, GHRL, SUZ12, TOPBP1, ADPRH, OR10H4, HM13, OTOL1, OR2AJ1, SPINK7, PDE1A, LHFPL5, RSAD2, SERTAD4, INSIG1, SMIM17, RNF220, BHMT2, ARHGEF18, VSTM2A,
OR8A1, RHBDL2, MBIP, GPM6A, NUP133, UBL7, DEFB115, THEM5, PCDHB9, SELENOV, ANXA1, SPACA1, GKN2, PHC3, PERP, NT5M, AGPAT5, FABP4, UGT8, FDFT1, RCOR3, OR10X1, ANO5, TMEM209, ZNF670,
CCDC198, CA3, FBXL5, OR3A2, ZBED11, LRP10, SLAIN1, FMN1, FNDC9, LRRC3B, POPDC3, MOV10, MS4A2, APELA, SPANXN4, SLC30A10, FTSJ1, MPV17, ACOT13, TDP2, SPATA45, ADH1C, SLC18B1, ITPRID2, NOTCH2,
AMPD2, FIRRM, TRNP1, SEPTIN14, TGFB2, HEATR9, SIN3B, GALNTL6, LRIF1, HSPD1, NIPAL3, DNAJC18, OR2T12, FCAR, OR10A5, PON2, ZNF205, RACGAP1, SLC7A13, BSCL2, MRO, POLR3G, SMIM10, ADA2, ZNF710,
LRRC28, NLGN4Y, GNE, HERC2, CTBP2, CHP2, LCE1C, GLIPR1L1, NUP35, CPAP, SMARCC1, FGL1, PDCD6IP, PLA2G2A, CCDC43, UBQLN2, OR10J5, OR2H2, KATNA1, KMT2E, KBTBD13, SLPI, TRIM39, IFNAR2-IL10RB, NAP1L4,
TRIM16, DOCK2, SERPINA6, EMP1, PHOSPHO2, EIF4ENIF1, DNAJC21, SLC7A8, TRIB3, GORASP2, TTLL3, OR5H1, CFAP210, PECAM1, COLEC12, IFT43, INPP1, CHCHD2, CER1, NUP155, AARSD1, TBC1D2B, FAM199X, TUB, ATP1B3,
WASHC4, TAF11L11, DYNC2I2, TRIM55, LCE1D, ZNF852, LYPLAL1, ACOD1, BPIFB1, CITED2, KRTAP9-9, XPO7, THBS1, NUTM2F, LRCH1, EXOC6, CD4, PHRF1, ZNF331, PKIA, NSUN3, GXYLT1, BRPF3, ZBTB20, OR1J4,
SLC7A3, MMP1, AGPAT4, SCYGR5, FRMD6, MAP4K2, OPTN, SLC22A24, PARL, BLVRA, MSANTD3, TCP11, RBM47, TLK1, ENPP2, PPIAP39, ARHGAP12, H2BC15, ZNF302, OR8B4, LHX9, ZNF85, KIF6, KRT10, SCGB2B2,
DPH5, SEPTIN7, TMEM50A, TIGAR, TMPRSS13, ZNF567, ANKRD45, MT1HL1, RSRP1, CCNP, CFAP221, ADRA1B, AHSP, RFESD, GZMK, MARK1, SCUBE2, RAD54B, LGMN, MRPL49, CFC1B, FAU, OBI1, AARD, KRT20,
ART5, CALU, RASGRP3, FBP1, TAGLN3, HELB, LPAR5, IL17D, GPA33, FAM110A, SUMF1, OR2G2, MOGAT1, OR13D1, TBR1, OR52A5, OLAH, GLP2R, C1QTNF3, CFC1, SMPX, GSG1L2, LINC02268, SLC39A6, CYYR1,
MAGED4, SAMSN1, DUS4L, HEPN1, ANKRD49, ELK4, CASP2, MED28, GZMA, MRE11, H2AC14, ITGA1, PELO, GHR, ARL6, TTF2, MRGPRX2, DNASE2B, DDX6, PSMD9, NXPE2, CHURC1-FNTB, HEY2, MYH4, GARIN4,
OCRL, TMEM62, FGF10, RBM27, XIAP, PCNP, BTNL9, CLASP1, NRP2, ANKRD20A1, PLSCR2, TSHZ2, ZNF880, LINC02610, RIMKLB, GSTA1, DCPS, RBM26, RAB29, TTBK1, TM9SF4, CSNK2B, MBTPS1, CMBL, PDE7B,
RAB14, EXO1, SERPINA7, DOK6, GBP2, CD36, YIPF6, ACTR3B, SPATA9, HEATR5A, KRTAP25-1, CEACAM20, TRIM49D2, TCEAL2, RAB2A, OR5F1, MCM5, AP4S1, PLIN4, TARP, KRTAP22-2, MAP2K5-DT, HSPA4L, APPBP2, LCA5,
VIM, RPS27L, GPNMB, CD47, PNPLA7, OR4D9, CLEC9A, TRIM48, PCDHB5, AMY2A, SAA2, DEPP1, CCDC149, KDM4F, DAW1, LLPH, HLA-DQA1, MYRIP, ADAMTS10, GRPR, OR2A5, STARD6, MST1R, LSM6, ZBBX,
PIBF1, FYB2, CCDC181, FOXG1, RESF1, PM20D2, SULF2, APOL5, COPRS, PAICS, ALG10B, MIURF, ABCE1, CHRNA6, HKDC1, DBF4B, MTURN, ZBTB40, MAML2, PAG1, ANKUB1, SNX13, STK35, SRPX2, OCLN,
EXD2, IPMK, DUSP21, OR2H1, ANXA3, FAM216B, OR4K5, MREG, MECP2, NOSTRIN, BEX3, ZNF548, ZNF248, AKAP7, DHTKD1, BAZ2A, NDUFV1, CD300LG, SKA3, CALCOCO2, NT5DC1, TMED7, F2RL1, ZNF623, SOWAHA,
ZNF470, SDSL, RASSF3, OR13C4, RBM7, NRAS, MRPL57, RUNDC3A, ZFYVE9, BTN3A2, BAX, CCDC81, AGL, LRIT2, BCKDHB, WASHC3, CRNKL1, ADAMTS13, DCTN6, COASY, CDH11, CHMP2B, ALDH8A1, FCER1A, KRTAP3-3,
DYDC1, SECISBP2L, CAV1, ACTR10, APOL3, BARD1, ZNF564, CENPK, CHPT1, TACC2, OR12D2, SLC9C1, ADAD1, CREBL2, ARHGEF4, RTCA, MTFMT, TRMT1L, ASB5, GTF2I, BMP10, RHCE, H2BC14, H2AC4, KRABD4,
ABCB4, SGMS2, SNX10, KLF11, AGAP6, RALGAPA1, TMEM183A, SOCS5, NREP, ITFG1, LACTB2, XXYLT1, SIGLEC15, TMED2, RPGRIP1L, SHPRH, DRC7, AGPS, SPANXN1, NPRL3, SCGB1D2, TBPL2, CATSPERH, TREML2, BNIP2

Gene list: FOXL1
forkhead box L1. This gene encodes a member of the forkhead/winged helix-box (FOX) family of transcription factors. FOX transcription factors are characterized by a distinct DNA-binding forkhead domain and play critical roles in the regulation of multiple processes including metabolism, cell proliferation and gene expression during ontogenesis. [provided by RefSeq, Nov 2012] (NCBI Entrez Gene Database, 2300)
Link: https://ncbi.nlm.nih.gov/gene/2300
